female accessory gland
Drosophila melanogaster, FlyBase phenotype annotations (phenotypic class, or the anatomical structure affected)

Small, bilaterally paired gland that lies caudal to the spermathecae and is connected to the uterus by a duct (McQueen et al., 2022). The gland wall consists of a single layer of secretory cells, each with a large vacuole and a minute acidophilic granule towards the gland lumen (McQueen et al., 2022). It arises from the segment 9 (male genital) primordium in the female genital disc (McQueen et al., 2022).

Identifier: FBbt:00004914
Synonyms: appendicular gland; colleterial gland; female AcGl; parovarium
Parent terms: is a female reproductive gland

Genes whose perturbation gives this phenotype (7):
- Hr39 (Hormone receptor-like in 39): Hr39<04443> PMID:18077584; Hr39<03508> PMID:18077584
- lz (lozenge): lz<g>; lz<ts1> (temperature conditional) PMID:21343364; lz<84c> PMID:8540896
- mi (minus): mi<89381>
- oc (ocelliless): oc<γa1> PMID:1425355; oc<1> PMID:1425355
- Pcl (Polycomblike): Pcl<1> PMID:6813190; Pcl<3> PMID:6813190
- pho (pleiohomeotic): pho<c> (P-stage) PMID:8313991; pho<b> (P-stage) PMID:8313991
- su(lz[34]) (suppressor of lozenge-34): su(lz<34>)<1>
